Gene list: modestly
Species: Homo sapiens
Database: Harmonizome dataset GeneRIF Biological Term Annotations
Set type: biological term
Association: gene-biological term associations from literature-supported statements describing functions of genes
Measurement: association by literature curation

Genes (68):
COMT FASLG HSPD1 LY96 CD14 BLK MTHFR ITGA2B SLC6A4 PCSK1 INSR HNF4A GOSR2 USF1 TLR4 CYP3A5 VDR CHRNA3 NQO1 FCGR2A ZNF804A BRCA1 NOD2 ERBB4 CST3
HSD17B1 CRP HAMP NAT2 LRP5 ABCG8 CYB5A KIF6 PCBP3 ID1 MAPT TP53 LEPR WNT1 TNF MAOA CHRNB4 SULT1A1 F2 FTO DTNBP1 RNF20 THRB ESR1 PYY
FAAH CASP8 NOTCH3 ARRB2 NPPB CHRNA5 PPARG FCGR2B PLA2G7 HFE HBE1 IL10 CHRM3 CETP GSK3B ITGB3 FAS ITGA4
